Gene class: Immunity
Species: Homo sapiens
Database: Human Protein Atlas

Genes (870):
CRCP, CHID1, FGA, LAT2, C8G, SLFN11, IGLV4-60, HLA-F, CRACR2A, CARD9, HEXIM1, TRAV26-2, CD14, TRAV8-1, OTUD4, CADM1, TRAV9-1, TRBV13, TRBV5-1, IGHV3-15, CSF1, TRAV38-2DV8, SLC15A2, OTUB1, JAGN1,
TRDJ1, PGLYRP2, TRBV7-3, PIK3CD, POLR3G, CD55, TRBV7-4, IGKV2D-26, MX2, IGHV1-45, PSTPIP1, PYCARD, ENDOD1, CD300C, C9, IFI27, LILRA6, LILRA1, C4B, TLR5, TRIM31, TRAF6, NLRP6, TRDV3, NOD1,
IGHV1-69, CYLD, IGKV1-33, HLA-DQB2, SLC15A3, TRBV3-1, SUSD4, IGHV2-5, IGHV2-26, TRAV34, BST2, IGHV2-70, PARP1, SKAP1, TRBV17, TRAV36DV7, TNFSF13B, SH2D1B, JAK3, BPIFB1, IGHV3-13, C4BPA, LYN, IGHV3-21, RNF166,
PLPP6, CD7, TRBC1, IGKV1D-37, ZNFX1, CD81, TBK1, CD6, HP, IGKV1-27, IFITM2, MAVS, IGKV1D-12, CD4, IGKV2-30, HK1, NLRX1, RNF19B, POLR3H, TRBV5-6, TLR10, MX1, LCN2, IGHV3-73, LILRB3,
RIPK2, OPTN, IGKV2D-29, IGKV1D-17, OTUD7B, IGLV3-10, IL31RA, MEFV, APOBEC3F, KAT5, IGHV1-18, LAIR1, TRIM38, LYAR, YTHDF1, IGHV3-48, IGKV2D-40, SETD2, IGHG2, ANKRD17, DEFA5, GBP7, LY9, CD300LG, BCL10,
PELI3, IGHV1-58, TRAV8-6, ARG1, IGKV1D-13, CLU, TRAJ31, GBP3, TRIM4, CTLA4, FGL1, LAG3, CD5L, BPIFC, TBKBP1, SIGLEC10, IFITM3, TRAV18, ADGRE1, IGHV3-72, TRAC, LY96, IGLV5-37, CD1B, IRF3,
NMB, DTX3L, TRAV19, TRBV16, GP2, IGLV11-55, PML, IGLV3-21, ANXA1, IFIT2, XRCC5, RIGI, SFPQ, IGHV4-30-2, MIF, HLA-DMB, C4BPB, CD40, MMP3, BPI, IGKV3-11, TRBV20-1, MCM3AP, VSIG4, IGHV1-69D,
IGLV2-8, IFI16, IL36RN, CSF1R, CD209, SERINC3, CFD, IL36A, TRAV40, TRDV2, UNC93B1, USP29, SYK, ZAP70, HLA-DPA1, TARM1, CD300LB, ZC3HAV1, IGHV5-51, DDX21, IL23A, TRIM25, POLR3A, HLA-DQA2, C8A,
HLA-E, IL4R, CAMK4, THEMIS2, TRAJ3, HLA-B, IGKV2D-28, HLA-DPB1, TRAV38-1, SCART1, PIK3CG, CFB, CR1, SLAMF7, C1S, TRAV39, IGLV3-9, HMGB2, MAP3K5, SEMA4A, IRAK1, IGHM, TRAV14DV4, HLA-DMA, YTHDF2,
PTPN22, IGKV2-40, CSK, IGLV3-32, IGKV1-37, CD74, TRBV7-7, APOBEC3A, TLR9, PTMS, TRBV5-3, PSMB9, TRDD1, DHX36, IGKV2-24, HLA-A, TRAV17, TNFSF18, TRDV1, LACC1, TRBJ2-3, RNF185, ZC3H12A, TMEM106A, CD3G,
ACOD1, CARD8, IL2RA, IGLJ1, PPP6C, TRBV7-9, USP27X, CD1D, IL31, OXGR1, PLD4, IGKV6D-41, IGHV3-30, ZBP1, TICAM1, IGHV1-3, HCK, IGLV3-16, DHX9, IFI30, POLR3B, BPIFA1, TLR3, BTLA, TNFRSF13C,
TRBJ1-4, ARID5A, CD8B2, SIRT2, IGKV1D-42, TNFRSF21, PGLYRP4, TRBJ1-3, FCGR1A, TRBV6-8, ATP1B1, PLA2G2F, ULBP1, HLA-DQA1, IGKV1-12, MARCHF8, IGLV4-69, SH2D1A, TRAV13-2, C3, RUBCN, HLA-G, CR2, TTC4, MYO1G,
HLA-DOB, TRAV13-1, ZDHHC5, NLRP2B, IGHA2, NLRP1, TRAJ42, TRBV23-1, DDX1, TRAV8-2, IGHV3-53, C5, IL36R, IGLV3-12, TRBV18, TRAV24, PADI4, TRGV10, AIM2, KLRG1, HMHB1, BCL6, IGLV1-51, TRAF4, TRAV10,
TMED1, LGALS9, TRIM26, TLR4, C7, DUSP22, PDCD1, TAPBPL, EIF2AK2, GBP4, LOC102723407, IGLV2-23, IGLV10-54, IGLV7-43, FCRL4, APOBEC3B, IGLV7-46, IGHV4-59, SPIRE1, OAS3, IGKV1-17, TRAV4, MSRB1, KLRC1, UBL7,
LILRB2, IGKV4-1, ULBP3, IGHV3-74, TIRAP, PAG1, TRBV25-1, LAX1, IGHV4-28, TFE3, TRPM4, VSTM1, SARM1, CD84, LY86, TRAV1-1, TTLL12, IFI35, IGHV6-1, HLA-DRB1, TAX1BP1, PARP14, IL36G, IGKV1-5, XRCC6,
ADGRB1, CD160, NMI, CNPY3, IGKV1-16, TRDC, TRIM62, IGHV3-66, PRKCE, TRBV2, PTK2B, RAET1G, IFIT3, EIF2AK4, TRBV24-1, LGALS3, PQBP1, RAET1L, VTCN1, KLRF1, OTULIN, TRBV30, IGKV1D-33, HLA-DRB5, SKP2,
ITCH, NLRC5, GPR183, UMOD, BTN3A2, IRAG2, TRBV28, SLPI, RBM14, TRBV7-2, SFTPD, CEACAM20, IGLV9-49, CD300LD, TREML4, CCDC92, CD1A, TRAV21, TRAV1-2, IGKV3D-11, ALCAM, ULBP2, PYDC2, TRBV6-3, TIPE2,
G3BP1, TRAV7, IGLV1-47, ITK, IGKJ1, TMEM33, CLEC4C, KLRK1, IGHV3-33, TRAV12-2, ITGAM, TRBV27, TNFSF13, PLD3, IGKV1-6, TYROBP, TRIM29, IL27, DHX58, IRF7, IL23R, NAGK, RIOK3, INPPL1, TRAF3,
IGHV3-43, DHX15, IGHV3-49, MCOLN2, CD244, LGR4, C4A, CAMP, OASL, IGLV3-19, C2, STING1, IGKV1D-16, IDO2, IGKV3D-20, MYSM1, CD3D, IGHV7-81, TRBV5-4, IGKV3-20, TRIM13, IGKV1D-39, CFP, APOBEC3D, CLEC7A,
IGHV7-4-1, IGHG4, IDO1, POLR3F, PSPC1, IRGM, IGLC3, IGHJ1, POLR3C, IFIT5, FCGR3A, HLA-C, SENP7, ZCCHC3, ERAP2, MORC3, CD300A, TRGV8, ZDHHC18, TMEM45B, IGHV3-38, STMP1, TRAV20, PRKD1, KCNN4,
TRIM23, LILRB4, TRGV2, TRBV10-3, FGB, JAML, B2M, IGLV1-44, APOBEC3G, IL36B, FCER1G, IGLV2-18, CD274, IL17RA, GBP2, IGLC2, POLR3E, TRAV29DV5, HAVCR2, ISG20, NLRP10, FFAR3, IGHV3-11, DAB2IP, IGKV3D-7,
TRAV12-1, MFHAS1, IGLV3-22, DDX60, CLEC4M, SERINC5, TRIM5, ALPK1, PCBP2, RNF213, IGHV3-20, COLEC11, TRAV23DV6, TRBV5-5, OAS2, HVCN1, SSC5D, CD86, SLAMF6, CD79A, TLR6, NONO, ARHGEF2, FCGR2A, KLRC2,
IGHV4-61, AKAP8, PDCD1LG2, TNFRSF14, C1QA, PSMA1, EOMES, GBP1, IGLV3-27, TRIM8, CTPS1, NCR3, S100A8, HERC5, GBP5, TRBV11-3, CD8B, IGHV4-34, TRBV6-5, IGHV5-10-1, TRAV8-4, TREM1, IGHV4-4, IGKV3D-15, IGKV1-9,
FYN, F2RL1, TRBV14, CD1C, SMIM30, ZBTB1, IRF1, IGHV4-39, IRAK4, IL1RAP, ORAI1, IL17A, RSAD2, IGHV2-70D, CLEC5A, TRBV6-1, TRGV11, GZMM, SPON2, TRAV6, TRAV22, N4BP1, DBNL, BAG6, AXL,
TRGJ1, CD46, HTN3, TRGV9, KLRD1, NEURL3, LTF, IFITM1, SAMD9, LST1, MALT1, BTN3A1, BTNL8, TRBV4-2, TRBV29-1, CLEC10A, TFEB, TRBJ2-1, CD300E, CD3E, SRC, TRAV3, PRG2, TRIM56, TLR8,
TRBV4-1, CLEC4E, POLR3K, LILRA5, TRAV26-1, FGR, PGLYRP3, GATA3, TRAV25, C1QC, CTNNBL1, ICOSLG, PDIA3, RNF135, SLC15A4, TRAV16, TLR1, TRBV10-1, INAVA, MCOLN1, IGKV6D-21, IL40, TRBV12-3, CD180, MATR3,
CFH, APOBEC3H, SIT1, IGHG1, IFIH1, CLEC6A, ADAR, TNFRSF17, TRGV4, DEFA6, ARG2, IGKV3-15, IGLV3-25, IL34, IGLV1-50, TLR7, MARCHF1, TRBV10-2, MAP3K8, BTK, IGHV1-24, TRBV6-6, MASP2, CD79B, DCSTAMP,
LAMP3, IGLV1-36, FCN2, CYBC1, TRAV9-2, USP14, PRKDC, RNF125, ISG15, IGKV5-2, CGAS, UAP1, TXK, IGLV5-52, TRGV3, IGKV1D-43, DDX3X, GSDMD, C1QBP, FADD, CHIA, HLA-DOA, TRBV6-7, IGHV3-64D, IGKV2D-24,
TRBV19, PRKCQ, ETS1, LIME1, IGLV5-45, GBP6, FBXO38, IGLV6-57, TAP1, WRNIP1, TMEM43, C6, LBP, AKIRIN2, TRAV30, LILRA4, IGLV8-61, IGLV2-11, IFIT1, DCLRE1C, TRAV2, IGLV3-1, HLA-DRA, TRAV27, ZNF683,
MASP1, CX3CR1, TRBD1, TMEM120A, TICAM2, NOD2, BTN3A3, TRGV5, ADARB1, CD1E, ILRUN, TRBV7-1, TRBV5-7, OAS1, IGHV3-35, HMGB3, ERAP1, EXO1, NLRC4, TRBV9, LILRB5, TRBJ2-7, TRAV41, OLR1, TRGV1,
HMGB1, CACTIN, CD247, DHX16, THEMIS, TRIM65, ECSIT, TRBV6-4, PRR7, CARD11, PIBF1, PRDM1, FCMR, NUDCD1, IGHE, METTL3, LILRA2, N4BP3, TNFRSF13B, TRIL, APOBEC3C, POLR3D, PGLYRP1, TRBC2, IGHV3-16,
IGKV3-7, IGKV2-28, GPER1, ATG5, MAP4K2, INPP5D, TRBJ1-5, NLRP9, PSMB8, MYD88, IGKV1-39, TRAV8-3, DCAF15, IGLV2-14, IGHV3-23, IRF5, FFAR2, IL2, IGLV5-48, TRIM14, IGHV1-2, IGHV3-64, MPEG1, PARP9, JAK2,
TRAV12-3, TRAT1, TIFA, IGHD1-1, MST1R, TRBV12-5, CFI, TASL, MARCO, SLC46A2, CLEC4D, IGKV1-8, S100A12, FCAMR, FCN3, TRBV12-4, IGKV6-21, MR1, RNASET2, MBL2, PRKCB, IGHV1-46, IGLV4-3, TRBV11-1, SMPDL3B,
IGHV3-7, PRKD2, NR1H4, CRTAM, S100A9, SEC14L1, USP44, TRBJ1-6, IL17F, CD300LF, G3BP2, DCST1, GAPDH, IGKV2D-30, LAT, IGHV1-69-2, NLRP2, TAP2, IL4I1, IFI6, RAET1E, TRBJ1-1, CD19, FCN1, CD8A,
C1RL, C8B, IGHA1, TEC, IGLV2-33, SQSTM1, MICB, IGKV1D-8, TOLLIP, TRBJ1-2, CLEC4A, TRAV5, TRBV7-6, IGLV1-40, NAIP, TLR2, CASP4, DDX17, SAMHD1, SLAMF1
